# mannosyl-glycoprotein endo-beta-N-acetylglucosaminidase activity

Organism: Gallus gallus
Source: Gene Ontology annotations
Aspect: molecular function
Evidence codes: IBA biological aspect of ancestor; IEA electronic annotation

Catalysis of the endohydrolysis of the N,N'-diacetylchitobiosyl unit in high-mannose glycopeptides and glycoproteins containing the -[Man(GlcNAc)2]Asn-structure. One N-acetyl-D-glucosamine residue remains attached to the protein; the rest of the oligosaccharide is released intact.

Genes annotated directly (1):
- ENGASE (endo-beta-N-acetylglucosaminidase): enables, IEA; IBA

Identifier: GO:0033925
Parent terms: is a hydrolase activity, hydrolyzing O-glycosyl compounds
